# metanephric ascending thin limb development

Organism: Mus musculus
Source: Gene Ontology annotations
Aspect: biological process
Evidence codes: IEA electronic annotation; IEP expression pattern; IMP mutant phenotype

The process whose specific outcome is the progression of a metanephric ascending thin limb over time, from its formation to the mature structure. The metanephric ascending thin limb is a segment of a nephron tubule in the metanephros lying in the inner medulla that is permeable to ions but not to water and has a simple epithelium; active transepithelial solute transport is absent.

Genes annotated directly (4):
- Pkd1 (polycystin 1, transient receptor potential channel interacting): involved in, IEA
- Pkd2 (polycystin 2, transient receptor potential cation channel): involved in, IEA
- Pou3f3 (POU domain, class 3, transcription factor 3): involved in, IMP PMID:12925600
- Umod (uromodulin): involved in, IEP PMID:18618131

Identifier: GO:0072218
Parent terms: is a ascending thin limb development; is a metanephric nephron tubule development; part of metanephric loop of Henle development
